GO term: galactoside 6-L-fucosyltransferase activity
Species: Caenorhabditis elegans
Database: Gene Ontology annotations
Description: Catalysis of the transfer of an L-fucosyl group from GDP-beta-L-fucose to a galactoside acceptor molecule, usually an N-glycan, to form an alpha(1,6)-fucosylated galactoside.
Identifier: GO:0046702
Parent terms: is a alpha-(1->6)-fucosyltransferase activity
Aspect: molecular function
Evidence codes: IDA direct assay

Genes annotated directly (1):
- fut-8 (Alpha-(1,6)-fucosyltransferase): enables, IDA PMID:23754284
